DDHD2
Homo sapiens, miEAA, NPInter precursor

microRNAs (3):
- hsa-mir-150
- hsa-mir-6838
- hsa-mir-99b
